cold-induced thermogenesis
Rattus norvegicus, Gene Ontology annotations

The process by which heat is generated by increasing metabolism in response to cold ambient temperatures in order to maintain a stable core body temperature.

Identifier: GO:0106106
Parent terms: is a adaptive thermogenesis
Aspect: biological process
Evidence codes: ISO sequence orthology

Genes annotated directly (1):
- Clstn3 (calsyntenin 3): involved in, ISO

Genes annotated directly: acts upstream of or within, ISO (4):
- Ces1d (carboxylesterase 1D)
- Igf2bp2 (insulin-like growth factor 2 mRNA binding protein 2)
- Mcrip2 (MAPK regulated co-repressor interacting protein 2)
- Pparg (peroxisome proliferator-activated receptor gamma)
